# RALGAPA1

Organism: Homo sapiens
Source: miEAA, miRTarBase mature

microRNAs (14):
- hsa-miR-1237-3p
- hsa-miR-1248
- hsa-miR-17-5p
- hsa-miR-2115-3p
- hsa-miR-2355-5p
- hsa-miR-3074-3p
- hsa-miR-361-5p
- hsa-miR-4282
- hsa-miR-4659a-3p
- hsa-miR-4659b-3p
- hsa-miR-4778-3p
- hsa-miR-627-3p
- hsa-miR-6868-3p
- hsa-miR-6875-3p
